Organism: Homo sapiens
Source: miEAA, NPInter mature

microRNAs (3):
hsa-miR-93-3p hsa-miR-767-3p hsa-miR-128-3p

microRNA set: TAF8
